Organism: Homo sapiens
Source: Enrichr library DepMap WG CRISPR Screens Sanger CellLines 2019
Set type: genes whose CRISPR knockout reduces the fitness of a cancer cell line
Resource: https://depmap.org/

Genes (199):
SUPT4H1 NOC4L GRK2 NAA25 KRT86 RPN1 YPEL5 CDK12 CYB5R4 ST13 TADA2B ATP5PB TVP23C PDAP1 SPRR1B CMTR1 TYMS CENATAC ULBP2 USP36 PPARG RDM1 DDX51 HGF LLPH
KIAA1217 ISY1-RAB43 DLD PRDX3 ZNF468 LRRC37A3 KRAS PEX19 TMEM258 GFPT1 BCAP31 LCE5A PIK3CA IMPDH2 RPL22L1 GMNN AHCY PDE6H PIK3C2A LSM10 BKGD CAD CCNB1 PRCC CRIPTO
TIMCC KIF14 MT1B RICTOR COX6A1 TNP1 DPCD CTPS1 NCKAP1 MST1 CDK6 SCAP BORA LIN54 DOCK5 BMPR1A SLC25A5 TRPM7 RPN2 LAGE3 CFAP20 EFR3A WDR24 CCNC TLK2
TYRO3 AP1S2 C1D TRIM37 GTF2IRD2 ACTR3 FGFR1OP2 UMPS EXOC2 NRBF2 NDUFAB1 CFL1 NPEPPS ANLN PA2G4 MRPS18A STT3A MBTPS2 TOMM20 NDUFAF1 DAP CD86 C6orf89 ATP6V0E1 LSM12
ORC5 FAR2 IPO7 GSTA5 AKR1D1 ZC3H13 ZNF98 MBTPS1 ASH2L TEAD1 ZNF91 NDUFB10 SARNP VHL BRD8 FAM25A RRAGC CARS2 SRP14 ACAT1 TTC7A FTH1 ZNF141 KRTAP9-2 ZNF236
NDUFA11 KRTAP9-6 ZNHIT6 KRT8 ZCRB1 AK2 ATL2 PRAMEF7 H2BC18 PHGR1 TAF13 DEFB129 PPIL1 PSMG1 PRAMEF11 TFDP1 RBMS3 PIGY CIT TWF1 HSP90B1 FTSJ3 ARHGAP11A TBL1XR1 ZDHHC11
LYPLA1 MICOS10 XRCC3 FURIN SKAP2 KLF3 RAB18 TRAM1L1 SMS ANGPTL3 RBM18 RTEL1 MYBL2 PELO ARPC2 SLC7A5 FAIM PPIP5K2 LIMS4 VPS37A SLTM RFK DDX3X IDH3A PLEKHM1
RPS6KB1 MYH9 KRTAP5-8 DDX43 MRPL10 DHX33 FBLIM1 SCGB1C1 SNAP23 IGF1R WNK1 UQCRH PAIP1 PTPA PFN1 PRKACA IFNL2 ARL4A HEPN1 DDX42 OGDH ITGB1 SLC4A7 MED12

Gene set: EGI-1
